Gene set: fn3krp
Organism: Homo sapiens
Source: Harmonizome dataset GeneRIF Biological Term Annotations
Set type: biological term
Association: gene-biological term associations from literature-supported statements describing functions of genes
Measurement: association by literature curation
fructosamine 3 kinase related protein. A high concentration of glucose can result in non-enzymatic oxidation of proteins by reaction of glucose and lysine residues (glycation). Proteins modified in this way are less active or functional. This gene encodes an enzyme which catalyzes the phosphorylation of psicosamines and ribulosamines compared to the neighboring gene which encodes a highly similar enzyme, fructosamine-3-kinase, which has different substrate specificity. The activity of both enzymes may result in deglycation of proteins to restore their function. Alternative splicing results in multiple transcript variants. [provided by RefSeq, Mar 2012] (NCBI Entrez Gene Database, 79672)

Genes (2):
FN3K, FN3KRP
